Organism: Homo sapiens
Source: miEAA, miRTarBase mature

microRNAs (54):
hsa-miR-3614-5p, hsa-miR-302b-3p, hsa-miR-520a-3p, hsa-miR-6809-5p, hsa-miR-3612, hsa-miR-6504-3p, hsa-miR-449b-3p, hsa-miR-7151-3p, hsa-miR-6499-3p, hsa-miR-373-3p, hsa-miR-520d-3p, hsa-miR-148b-3p, hsa-miR-17-5p, hsa-miR-4731-5p, hsa-miR-4438, hsa-miR-6840-3p, hsa-miR-372-3p, hsa-miR-302a-3p, hsa-miR-128-3p, hsa-miR-302e, hsa-miR-519d-3p, hsa-miR-93-5p, hsa-miR-5089-5p, hsa-miR-106a-5p, hsa-miR-520b-3p,
hsa-miR-6778-3p, hsa-miR-5589-5p, hsa-miR-455-3p, hsa-miR-1234-3p, hsa-miR-526b-3p, hsa-miR-98-5p, hsa-miR-150-5p, hsa-miR-6506-5p, hsa-miR-186-3p, hsa-miR-20b-5p, hsa-miR-520c-3p, hsa-miR-302c-3p, hsa-miR-302d-3p, hsa-miR-520g-3p, hsa-miR-650, hsa-miR-6500-3p, hsa-miR-5694, hsa-miR-619-5p, hsa-miR-520e-3p, hsa-miR-520h, hsa-miR-4662a-5p, hsa-miR-6516-5p, hsa-miR-512-3p, hsa-miR-4537, hsa-miR-4695-5p,
hsa-miR-106b-5p, hsa-miR-665, hsa-miR-20a-5p, hsa-miR-7107-5p

microRNA set: ARMT1
